Transmembrane channel-like family subunits (TMCL)
Drosophila melanogaster, FlyBase gene groups

Identifier: FBgg0001885
Parent terms: subgroup of Mechanosensitive ion channel subunits (MECHO); subgroup of Non-selective cation channel subunits (NSCC)

Members (1):
- Tmc (Transmembrane channel-like)
